Transcription factor: Zgpat (zinc finger, CCCH-type with G patch domain)
Species: Mus musculus
Database: DoRothEA, low-confidence levels D and E
Confidence scale: A (highest, curated) to E (lowest, predicted from motifs or co-expression)

Confidence E, negative mode of regulation (580):
Dnpep, Tbc1d10b, Gak, Supt5, Tbrg1, Ftsj3, Srcap, Ppan, Csnk1d, Polr1c, Ppp6r1, Nsun2, Abcb8, Pank4, Mars1, Plxna1, Wrap73, Cfap97d1, Cdk11b, Nadk, St13, Hgs, Arfgap1, Cfap119, Vps52,
Sdr39u1, Tmc6, Lemd2, Pelp1, Trmu, Dhx16, Atxn2l, U2af2, Prdm15, Abcc10, Tmem138, Chmp1a, Tonsl, Pom121, Ddx39b, Edc4, Ptcd1, Slc5a6, Eml3, Zswim8, Spout1, Tcirg1, Arhgap45, Rabep2, Mta1,
Ap5s1, Cul9, Ipo4, Abcf3, Mogs, Mta2, Pde6c, Ankhd1, Wdr83, Nxf1, Wiz, Gsdmd, Armc5, Traf3, Fzr1, Cd2bp2, Anapc2, E4f1, Bap1, Fbxo10, Idua, Mrpl38, Sap30bp, Trmt61a, Timm44,
Stk11ip, Fbxl19, Kri1, Lrwd1, Tubgcp6, Ipo13, Ogfr, Tep1, Cmtr1, Mprip, Ube2j2, Plekhg2, Map3k11, Lypla2, Clcn7, Mbd3, Ucp3, Clk3, Arhgef18, Ttll4, Kctd13, Alkbh6, Scamp4, Asb6, Cabin1,
Zbtb17, Mroh1, Zfp335, App, E2f4, Def8, Rfng, Ncln, Fhod1, Ciao1, Lat, Zfp513, Dhx30, Lztr1, Irf9, Gigyf1, Drg2, Clasrp, Cxxc1, Bop1, Tnip2, Slc33a2, Eif2b5, Dmap1, Pfas,
Cntrob, Ccdc88b, Noc4l, Rell2, Scrib, Dus3l, Ilf3, Gps2, Map1lc3b, Trim41, Gripap1, Coasy, Ccdc137, Entr1, Kcnab3, Mbd1, Spns1, 1810009A15Rik, Cc2d1a, Polm, Cdk5rap1, Hdac10, Zbed4, Stk10, Thoc6,
Dnah1, Med24, Dgat1, Rabl6, Wrap53, Hmgxb3, Trim11, Ankmy1, Pomt2, Maskbp3, Ndufa11, Wdr55, Ankle1, Ppp1r37, Polr2h, Bax, Ppp1r35, Syvn1, Ankrd13d, Srsf2, Cdk9, Dus1l, Rps6kb2, LTO1, Atad3a,
Arl6ip4, Cep164, Hps1, Adck5, Pmpca, Ptbp1, Rer1, Sco2, Stard3, Ppil2, Taf1c, Kifc3, Atg4b, Klhdc4, Ddx41, Slc8b1, Prpf31, Stk25, Uckl1, Ulk3, Gpaa1, Kmt2b, Dnmt1, Zfp523, Zfp941,
Szt2, Ppp4c, Lrch4, Setd6, Dnm2, Lbhd1, Dot1l, Limd2, Mark2, Yju2b, Fbrsl1, Ndor1, Tepsin, Spata33, Naa10, Rpp21, Cenpt, Pgp, Acadvl, Psmg3, Samd10, Smarcd1, Mbd6, Fastk, Ccdc12,
Smpd2, Helz2, Cfap157, Sars2, Arrdc1, L3mbtl2, Dok3, Snapc4, Gatd1, Nfatc2ip, Dennd4b, B4galt7, Flii, Stk11, Sumo2, Polg, Arhgap9, Ranbp3, Whr1, 1700102P08Rik, Borcs8, Slc4a2, Cd101, Fhip2b, C2cd2l,
Oxld1, Ppt2, Mcrs1, Cybc1, Nat9, Dhx37, Neurl4, Zc3h18, Rab6a, Parp12, Mrpl53, Cdc37, Man2a2, Miga2, Plekhm2, Smyd5, Ctbp1, Vps33b, Abhd17a, Slc25a34, Ythdf1, Zfp316, Pam16, Aldh16a1, Pcnx3,
Fkbp11, Strn4, Sipa1, Ctns, Anapc7, Hdac7, Slx4, Dync1i2, Hars1, Phrf1, Slc2a6, Ncaph2, Dhx38, Bicra, Sgsm3, Itfg1, Micu1, Mink1, Anks3, Smg5, Thop1, Rnf220, Sh3bp1, Nbeal2, Rnf166,
Edc3, Gmeb2, P2ry6, Piezo1, Mfsd12, Acin1, Sdf4, Surf6, Rtel1, Cpsf1, Ehmt1, Cherp, Ints1, Ccdc157, Serinc1, Pgs1, Snrnp70, Capn10, Cntd1, Ap1g2, Ccdc57, Bcar1, Gmppa, Brat1, Chmp3,
Otub1, Tor1aip1, Med15, Zfyve27, Gpat4, Tsen54, Slc52a2, Ewsr1, Arfip2, Atp13a2, Commd5, Ftsj1, Pnkp, Atat1, Itm2b, Tarbp2, Tjap1, Rnf31, Tvp23a, Cfl2, Dgkd, Scly, Prkd2, Cdk10, Bin3,
Vps9d1, Pidd1, Lrrc14, Zfyve28, Naa40, Abca7, Mov10, Nfrkb, Smpd4, Il18bp, Zfp598, Gdi1, Cluh, Dcaf15, Paip2, Pdcd11, Ube2g2, Spg7, Men1, Ddx55, Fbrs, Slc17a9, Ddx39a, Zbtb48, Tcf3,
Sirt7, Sugp2, Dph2, Ccar2, Nup85, Rps6ka4, Cpsf4, Nol6, Lime1, Sart1, Gabarapl2, Rexo1, Dgcr8, Fermt3, Zmynd19, Ubxn11, Dph1, Mtg1, Carmil2, Dgkz, Ino80b, Zfp202, Cfap73, Rab4b, Tbc1d10c,
Trabd, Myo19, Srrt, 9430015G10Rik, Csnk1g2, Rhot2, Ap3d1, Myo9b, Hectd3, Slc12a7, Trmt2a, Brpf1, Kifc2, Qsox2, Rrp1, Arhgap27, Taok2, Skic2, Trmt1, Ikbkb, Chfr, Capn15, Aspscr1, Brms1, Inpp5e,
Arsa, Taf6l, Csk, Arhgef11, Taf10, Gmip, Ten1, Acap3, Arfrp1, Lpar2, Ptpn23, Faap100, Sprn, Sfi1, Txlna, Clk2, Ccdc142, Axin1, Cc2d1b, Tspan17, Vps16, Gtpbp2, Gga3, Tmem259, Pomgnt1,
Wdr6, Stx4a, Naa60, Tbrg4, Slc19a1, Krtcap2, Tmem256, Zmiz2, Clec16a, Sgsh, Pold1, Grk2, Aup1, Rnasek, Nudt22, Arel1, Crtc1, Nckap5l, Sh2b1, Gtpbp3, Flad1, Garin1a, Tmem201, Adam8, Cactin,
Ddx49, Lrrc45, Slc25a39, Mybbp1a, Zfp276, Ddx23, Nek8, Slc12a9, Wdr5, Atp13a1, Ankle2, Arid3b, Tyk2, Bcl2l12, Cttn, Iffo1, Ring1, Gtf3c5, Pnn, Hbp1, Trappc14, Sgsm2, Ube2o, Dennd1c, Nsun5,
B3gat3, Zdhhc8, Dazap1, Adpgk, Pisd, Pcgf3, Tor2a, Gtf3c2, Azin1, Rnf215, Tecpr1, Plcb3, Mapk8ip3, Sypl1, Phkg2, Sirt6, Gba2, Lin37, Abhd16a, Rbm28, Ccm2, Xrcc3, Rslcan18, Lrrc56, Epha1,
Snx15, Fus, Tmem59, Rhbdd3, Msto1, Slc39a13, Ankrd52, Fchsd1, Arhgap4, Rapgefl1, Atxn7l3, Cep170b, Nubp2, Pus1, Telo2, Csde1, Slc66a1, Itpr3, Laptm4a, Usf1, Arhgef1, Zfp512b, Coq8b, Camta2, Sult5a1,
Ppp6r2, Gps1, Fcho1, Mmgt1, Gpc2, Ppm1f, Actr5, Coro7, Polrmt, Pole, Plekhn1, Lmf2, Ager, Noc2l, Fbxl6, Gga1, Paxx, Srsf6, Ikbkg, Slc35h1, Egln2, Ogfod2, Dgkq, Ddx51, Ap5z1,
Eme2, Pfkl, Ddx56, Ndst2, Cenpo
